Phenotype: forelimb paralysis
Species: Mus musculus
Database: Mouse Genome Informatics, Mammalian Phenotype annotations of single-gene genotypes
Description: severe or complete loss of power of voluntary movement in muscles of the forelimb through injury or disease of it or its nerve supply
Identifier: MP:0000756
Synonyms: fore limb paralysis
Parent terms: is a limb paralysis

Genes whose perturbation gives this phenotype (10):
- Atp1b2 (ATPase, Na+/K+ transporting, beta 2 polypeptide): Atp1b2<tm1Msch>/Atp1b2<tm1Msch> PMID:7525597
- Btd (biotinidase): Btd<tm1Bwol>/Btd<tm1Bwol> PMID:21051254
- Clcn1 (chloride channel, voltage-sensitive 1): Clcn1<adr-mto6J>/Clcn1<adr-mto6J>
- Lbx1 (ladybird homeobox 1): Lbx1<tm1Thbr>/Lbx1<tm1Thbr> PMID:10508520
- Nkx6-1 (NK6 homeobox 1): Nkx6-1<tm1Jlr>/Nkx6-1<tm1.2Msan> PMID:23382704
- Pex10 (peroxisomal biogenesis factor 10): Pex10<m1Nisw>/Pex10<m1Nisw> PMID:25176044
- Pmp22 (peripheral myelin protein 22): Pmp22<Tr>/Pmp22<+> PMID:24539699
- Uchl1 (ubiquitin carboxy-terminal hydrolase L1): Uchl1<tm1Dgen>/Uchl1<tm1Dgen> PMID:20080621
- Ugt8a (UDP galactosyltransferase 8A): Ugt8a<tm1Wst>/Ugt8a<tm1Wst> PMID:8917582
- Vps54 (VPS54 GARP complex subunit): Vps54<wr>/Vps54<wr> PMID:1955109
